# hydrogen peroxide transmembrane transport

Organism: Xenopus laevis
Source: Gene Ontology annotations
Aspect: biological process
Evidence codes: IEA electronic annotation

The process in which H2O2 is transported across a membrane.

Genes annotated directly (2):
- aqp8.L (aquaporin 8 L homeolog): acts upstream of or within, IEA
- aqp8.S (aquaporin 8 S homeolog): acts upstream of or within, IEA

Identifier: GO:0080170
Synonyms: hydrogen peroxide membrane transport
Parent terms: is a transmembrane transport
